meiotic cell cycle (GO:0051321)
Danio rerio, FishEnrichr library GO Biological Process GeneRIF Predicted zscore

Set type: genes predicted for the term from their co-expression with genes already linked to it

Genes (95):
uhrf1, bmp15, sp5l, larp7, etv5b, stm, mapk14a, slc43a1a, vrtn, tbp, asb11, ctcf, asz1, tdgf1, sox11b, chd7, pou5f3, tbx16, sox19a, etv4, snai1a, vox, snu13b, esco2, smarca4a,
arf5, dhfr, cdt1, rac1a, dtl, tp53, brd2a, akap12b, irx7, cnot8, ttk, vgll4l, sass6, avd, ccne1, tor1, bmp2b, sox3, ssrp1a, mych, smad5, sall4, has2, prrc1, hcfc1a,
elavl2, gdf9, plrg1, lbr, apela, nanog, atp2b1a, sae1, rap1aa, aurka, hdac1, sfrp1a, dkc1, her7, pcna, nipblb, gdf3, snw1, foxi1, cfdp1, cdc25b, dvl2, eif4ebp3l, elavl1a, cxcr4a,
kif7, desi2, aurkb, ncaph, orai1b, ddx39ab, racgap1, fbl, unga, pnrc2, pias4a, pip5k1aa, cdk9, her5, pbx4, cenpw, foxh1, ror2, bmp7a, id1
